Organism: Homo sapiens
Source: miEAA, miRPathDB Reactome mature

microRNAs (3):
- hsa-miR-15b-5p
- hsa-miR-203a-3p
- hsa-miR-654-3p

microRNA set: Regulation of IFNG signaling
